body mass index quantitative trait locus 19
Homo sapiens, GenCC gene-disease validity submissions

Identifier: MONDO:0054749

Genes (1):
- ADCY3 (adenylate cyclase 3): strong (autosomal recessive, Labcorp Genetics (formerly Invitae)) PMID:29311637 PMID:29374254; moderate (autosomal recessive, PanelApp Australia) PMID:11055432 PMID:29311636
